# white fat cell differentiation

Organism: Homo sapiens
Source: Harmonizome dataset GO Biological Process Annotations 2015
Set type: biological process

The process in which a relatively unspecialized cell acquires specialized features of a white adipocyte, an animal connective tissue cell involved in energy storage. White adipocytes have cytoplasmic lipids arranged in a unique vacuole. (Gene Ontology, GO_0050872)

Genes (12):
PRDM16 CTBP1 SIRT1 ADIG FABP4 PER2 SNAI2 FGF10 CEBPA CTBP2 AACS PPARG

Link: http://amigo.geneontology.org/amigo/term/GO:0050872
